Organism: Homo sapiens
Source: ChEA3, GTEx co-expression library
Content: the 300 genes whose expression follows the factor's most closely across GTEx samples

Co-expressed genes (300):
ZNF225, THAP1, SLC7A6OS, ZNF227, ZNF557, GTPBP10, TEFM, MTERF1, ZBTB6, ZNF619, GTF2H2C, ASB7, CENPBD1P, KIN, BCDIN3D, ZNF45, ZNF155, ZNF484, RBBP5, ZNF283, PUS10, LYSMD3, TIRAP, METTL18, FASTKD3,
EXO5, METTL4, WDR89, ZNF417, SNRNP48, ZNF235, WDCP, ZNF281, FAM133B, PUS7L, ZNF490, PAXIP1-AS2, ZNF81, CWC22, RAB33B, SMCR8, TTC9C, TYW5, METTL15, KLHL28, ZNF566, DCPH1, PGBD4, GIN1, ZNF222,
ZNF611, MTFMT, SERPINE3, ZNF180, ZKSCAN7, VCPIP1, ING3, SLC35E2A, ETFBKMT, ALKBH8, ZNF780A, TIGD7, ZNF224, ZNF407-AS1, KBTBD4, USP10, SMG1P6, NOL7, ZNF669, NME6, ZNF230, RMI1, ZCCHC9, TRIQK, RNF111,
ZNF148, ZNF79, TCEANC, ZNF322, ZNF527, ZSCAN21, YTHDF3, FBXO48, CCDC32, KLLN, ZSWIM3, GNL3L, CDC40, POMK, ATF1, RAB3GAP2, SIKE1, METTL25, PLEKHM3, ZFP69B, ZNF776, ZNF253, APAF1, UTP23, FERRY3,
SP4, SMG8, PRIMPOL, ABCB10, MEMO1, KBTBD7, ZNF701, BLOC1S5, CHAMP1, ZNF221, FBXO22, MRPL53, LRRC40, ERCC6L2-AS1, LYSMD1, NIN, RAMAC, ZSWIM1, CASP8AP2, ZNF790, PIGBOS1, C8orf76, MED6, ZNF699, ATG12,
ZNF799, ZNF501, GTF2H2, ZNF84, PRPF18, SPRY3, CHUK, ASNSD1, RBM18, UBA3, ZFP82, ERCC8, SAMTOR, ZNF234, ZNF623, TOR1A, STAG2, MYNN, C1D, MED1, ZBTB11, ABHD13, KLHL8, AASDH, ACTR2,
ZSCAN22, A1BG-AS1, C5orf22, GATC, ZSCAN20, ZNF197, ALKBH4, ZNF14, DPH5, TFCP2, NKAP, CNOT7, ZNF852, OMA1, ZNF485, ZEB1-AS1, TNFSF4, ZNF816, RFXAP, OBI1, SCLT1, PHAX, ALOX12-AS1, QNG1, ZNF429,
SPTY2D1, RIOK2, NKAPD1, ZNF654, DCLRE1A, UBR5-DT, RNGTT, KIAA1586, TIGAR, MRPS31, VTA1, DENND10, ZFP69, PARG, ZNF530, MSH3, ABRAXAS2, KIAA0825, SLFN12, SLC25A40, DDX6, RPAP3, TMEM260, NSL1, TICAM2,
TNPO3, ZNF397, ZNF284, TRMT61B, SLC9A7, TRNT1, ZKSCAN5, OSGEPL1, MED18, ALKBH1, ALG11, BLOC1S4, TOR1B, ZNF93, SMG1P5, FOXN2, PTCD2, H2BC15, KLHL9, SMNDC1, DUSP12, ZNF785, ZBTB2, SNHG21, BRCC3,
FPGT, FSAF1, ZNF696, GNAT2, LIPT1, MBTPS2, DDX59, TTC33, BBS10, CDC26, ZNF17, MED31, SLC35E3, UTP14C, TSLIG2, CHM, ZNF383, HUS1, CCZ1B, ZNF620, SLC15A4, LHX4, HSD17B1, ZNF420, TCAIM,
PEX12, ZNF845, GTF2E1, MDM2, ZNF480, ALG10, COMMD5, ZNF443, ZNF597, MAP2K4P1, ZBTB34, TRDMT1, VHL, CRNKL1, INTS12, CCDC142, INIP, RSRC1, ZNF510, TAF1A, FBXL18, ZNG1E, UBE3D, ENTPD1-AS1, ARSG,
SLC30A6, MTERF3, MGAT2, ZNF805, SPIN3, EIF2AK2, CDC73, TMCC1-DT, PMS2, FAM185A, SLX4IP, ARL14EP, ICE1, AP4B1-AS1, ZNF613, NRDE2, DBR1, LSM12, RMND1, WDSUB1, ZCCHC4, GPATCH1, LIN7A, PURA, COA7

Transcription factor: ZNF674 (zinc finger protein 674)
